Carapichea ipecacuanha: curated Gene Ontology annotations
Source: UniProt-GOA
Evidence codes: EXP inferred from experiment; IDA direct assay; ISS sequence or structural similarity

glucan catabolic process (biological process, GO:0009251)
- GLU3 (Ipecac alkaloid beta-glucosidase 3): involved in, IDA PMID:18927081
- GLU9 (Ipecac alkaloid beta-glucosidase 9): involved in, IDA PMID:18927081
- GLU1 (Ipecoside beta-D-glucosidase IpeGLU1): involved in, IDA PMID:18927081
- GLU2 (Ipecac alkaloid beta-glucosidase 2): involved in, IDA PMID:18927081

isoquinoline alkaloid biosynthetic process (biological process, GO:0033075)
- GLU3: involved in, IDA PMID:18927081
- GLU9: involved in, IDA PMID:18927081
- GLU1: involved in, IDA PMID:18927081
- OMT1 (Cephaeline 6'-O-methyltransferase IpeOMT1): involved in, IDA PMID:20061395
- OMT3 (3-O-methylredipecamine 2-O-methyltransferase IpeOMT3): involved in, IDA PMID:20061395
- OMT2 (7'-O-demethylcephaeline 7'-O-methyltransferase IpeOMT2): involved in, IDA PMID:20061395
- OMT (Cephaeline 6'-O-methyltransferase CiOMT): involved in, IDA PMID:21228475
- GLU2: involved in, IDA PMID:18927081

methylation (biological process, GO:0032259)
- OMT1: involved in, IDA PMID:20061395
- OMT3: involved in, IDA PMID:20061395
- OMT2: involved in, IDA PMID:20061395
- OMT: involved in, IDA PMID:21228475

(R,S)-reticuline 7-O-methyltransferase activity (molecular function, GO:0102917)
- OMT3: enables, EXP PMID:20061395

(RS)-norcoclaurine 6-O-methyltransferase activity (molecular function, GO:0030786)
- OMT1: enables, EXP PMID:20061395
- OMT2: enables, EXP PMID:20061395

6-O-methyl-deacetylisoipecoside beta-glucosidase activity (molecular function, GO:0102413)
- GLU1: enables, EXP PMID:18927081

O-methyltransferase activity (molecular function, GO:0008171)
- OMT1: enables, IDA PMID:20061395
- OMT3: enables, IDA PMID:20061395
- OMT2: enables, IDA PMID:20061395
- OMT: enables, IDA PMID:21228475

beta-glucosidase activity (molecular function, GO:0008422)
- GLU3: enables, IDA PMID:18927081
- GLU9: enables, IDA PMID:18927081
- GLU1: enables, IDA PMID:18927081
- GLU2: enables, IDA PMID:18927081

strictosidine beta-glucosidase activity (molecular function, GO:0050422)
- GLU1: enables, EXP PMID:18927081

cytosol (cellular component, GO:0005829)
- GLU3: located in, ISS
- GLU9: located in, ISS
- GLU1: located in, IDA PMID:20061395
- OMT1: located in, IDA PMID:20061395
- OMT3: located in, IDA PMID:20061395
- OMT2: located in, IDA PMID:20061395
- OMT: located in, ISS
- GLU2: located in, ISS
